Disease: stomach cancer (part 1 of 3)
Species: Mus musculus
Database: Rat Genome Database disease ontology annotations
Description: A gastrointestinal system cancer that is located in the stomach.
Identifier: DOID:10534
Synonyms: cancer of stomach; gastric cancer; gastric cancers; stomach cancers
Parent terms: is a gastrointestinal system cancer; is a Stomach Neoplasms
Child terms with annotated genes: diffuse gastric cancer (5); cardia cancer (2); stomach carcinoma (98)
Evidence codes: IAGP association of genotype and phenotype; IDA direct assay; IGI genetic interaction; IMP mutant phenotype; ISO sequence orthology

Genes annotated directly (613):
- Calr: ISO from ClinVar | disease progression, ISO PMID:31725767 | exacerbates, ISO PMID:19050968
- Fam20c: ISO from ClinVar PMID:25741868
- Depdc5: ISO from ClinVar PMID:28492532
- Ift74: ISO from ClinVar PMID:28492532
- Trappc11: ISO from ClinVar PMID:25741868
- Cys1: severity, ISO PMID:28035468
- Cntnap5a: ISO from ClinVar PMID:25741868
- Cdin1: ISO from ClinVar PMID:25741868
- Col1a1: ISO from ClinVar PMID:11317364
- C3: ISO from ClinVar PMID:25741868
- Ercc6: exacerbates, ISO PMID:27340861; ISO PMID:30417012
- Atp2b4: ISO from ClinVar PMID:25741868
- Gda: ISO from ClinVar; ISO PMID:8076377
- Ltbp3: ISO from ClinVar PMID:25741868
- Col4a4: ISO from ClinVar PMID:19675380
- Dnmt3a: ISO from ClinVar | susceptibility, ISO PMID:20128888
- Enam: ISO from ClinVar PMID:28492532
- Atp4b: ISO PMID:23317218
- Tjp2: ISO from ClinVar PMID:24033266; ISO from ClinVar PMID:24752540
- C8a: ISO from ClinVar PMID:25741868
- Nfkb1 (nuclear factor of kappa light polypeptide gene enhancer in B cells 1, p105): ISO from ClinVar; ISO PMID:31396300
- Shh: disease progression, ISO PMID:22456124
- Piezo1: ISO from ClinVar PMID:25741868
- Il1b (interleukin 1 beta): ISO from OMIM; ISO from ClinVar PMID:18550579; ISO PMID:31396300 | susceptibility, ISO PMID:21653279
- Capn9: ISO from ClinVar; ISO PMID:10835488
- Gapvd1 (GTPase activating protein and VPS9 domains 1): ISO from ClinVar PMID:25741868
- Crybb3: ISO from ClinVar PMID:25741868
- Dnah9: ISO from ClinVar PMID:25741868
- Grn: ISO from ClinVar PMID:28492532
- Nars2: ISO from ClinVar PMID:25741868
- Aip: ISO from ClinVar PMID:22720333
- Gata6: ISO from ClinVar PMID:28492532
- Gpt2: ISO from ClinVar PMID:25741868
- Acvr1b: ISO PMID:32066878 | disease progression, ISO PMID:32066878
- Igfbp3: treatment, ISO PMID:16052530
- Pex6: ISO from ClinVar PMID:25741868
- Sun2 (Sad1 and UNC84 domain containing 2): ISO from ClinVar PMID:25741868
- Lamb2: ISO from ClinVar PMID:20556798
- Kmt2c: ISO from ClinVar; ISO PMID:23991983; ISO PMID:24965397
- Lss: ISO from ClinVar PMID:25741868
- Mdh2: ISO from ClinVar PMID:28492532
- Tmprss3: ISO from ClinVar PMID:11424922
- Msh2: ISO from ClinVar PMID:12624141
- Nup93 (nucleoporin 93): ISO from ClinVar PMID:25741868
- Cxcr4: ameliorates, ISO PMID:27007162 | disease progression, ISO PMID:21633638; ISO PMID:28544312 | exacerbates, ISO PMID:19148483; ISO PMID:25368239
- Gfi1b: ISO from ClinVar PMID:25741868
- Cdh1 (cadherin 1): ISO from ClinVar PMID:10072428
- Cpz (carboxypeptidase Z): ISO from ClinVar PMID:25741868
- Foxm1: ISO from ClinVar | severity, ISO PMID:25482013
- Akr1b1: ISO from ClinVar; ISO PMID:23808167
- Nbn (nibrin): ISO from ClinVar PMID:16415040; ISO from ClinVar PMID:36988593
- Lama4: ISO from ClinVar PMID:28492532
- Pnpla8: ISO from ClinVar PMID:25741868
- Tes: disease progression, ISO PMID:20626849; ISO PMID:30728082
- Plcg2: ISO from ClinVar PMID:25741868
- Cdk4: ISO from ClinVar PMID:36988593
- Abcd4: ISO from ClinVar PMID:25741868
- Mtor (mechanistic target of rapamycin kinase): ISO from ClinVar PMID:28492532
- Chrna3: ISO PMID:21831520
- Enah (ENAH actin regulator): ISO from ClinVar | disease progression, ISO PMID:30728082
- Cdk5rap2: ISO from ClinVar PMID:18414213
- Cux1 (cut-like homeobox 1): ISO from ClinVar | exacerbates, ISO PMID:23255599
- Rad51c (RAD51 paralog C): ISO from ClinVar PMID:22725699
- Top2a: ISO from ClinVar PMID:28492532
- Tbc1d8b: ISO from ClinVar PMID:25741868
- Cplane1: ISO from ClinVar PMID:25741868
- Jag1: ISO from ClinVar PMID:25741868
- Kif26b: ISO from ClinVar PMID:25741868
- Sult1a1: susceptibility, ISO PMID:16137826
- Mmp20: ISO from ClinVar PMID:15744043
- Stac3: ISO from ClinVar PMID:25741868
- Pms2: ISO from ClinVar PMID:16199547
- Cdh23: ISO from ClinVar PMID:24033266
- Tnfrsf11a: ISO from ClinVar | severity, ISO PMID:28035468
- Pcna: ameliorates, ISO PMID:26432329
- Bcl2l1: ameliorates, ISO PMID:26432329
- Mvk: ISO from ClinVar PMID:16835861
- Gfm2: ISO from ClinVar PMID:28492532
- Irf1: ISO from ClinVar; ISO from OMIM
- Med12: ISO from ClinVar PMID:25741868
- Duox2: ISO from ClinVar PMID:12110737
- Actg1: ISO from ClinVar PMID:24033266
- Hira: ISO from ClinVar PMID:28492532
- Pgap1: ISO from ClinVar PMID:24784135
- Dctn1: ISO from ClinVar PMID:19506225
- Sdha: ISO from ClinVar PMID:20484225
- Ifih1 (interferon induced with helicase C domain 1): ISO from ClinVar PMID:25741868
- Gm44505: ameliorates, ISO PMID:31046116
- Col12a1: ISO from ClinVar PMID:25741868
- Mir152: ISO PMID:20422307; ISO PMID:25261463 | disease progression, ISO PMID:28427226
- Wdr35: ISO from ClinVar PMID:28492532
- Kdm5c: ISO from ClinVar; ISO PMID:26858085
- Zfyve26: ISO from ClinVar PMID:25741868
- Dtna: ISO from ClinVar PMID:28492532
- Mlh1: ISO from ClinVar PMID:12362047
- Ccl5: disease progression, ISO PMID:29069277
- Mir146: ameliorates, ISO PMID:25081668
- Brwd3: ISO from ClinVar PMID:25741868
- Kcna5: ISO PMID:16258262
- Spop: ISO from ClinVar | exacerbates, ISO PMID:25204354
- Cdan1: ISO from ClinVar PMID:25741868
- Mlc1: ISO from ClinVar PMID:25741868
- Myo9b: ISO from ClinVar PMID:25741868
- Hoxb13: ISO from ClinVar PMID:36988593
- Parn: ISO from ClinVar PMID:25741868
- Dync1h1: ISO from ClinVar PMID:27066557
- Gsr: ISO from ClinVar PMID:25741868
- Mpzl2: ISO from ClinVar PMID:25741868
- Adcy10: ISO from ClinVar PMID:25741868
- Casp3: ameliorates, ISO PMID:26432329 | treatment, ISO PMID:29408335; ISO PMID:32106377
- Rhox10: ISO from ClinVar PMID:12362035
- Tbk1: ISO from ClinVar PMID:25741868
- Rictor: ISO from ClinVar | severity, ISO PMID:26159923; ISO PMID:32588907
- Mvd (mevalonate (diphospho) decarboxylase): ISO from ClinVar PMID:25741868
- Il6st: IAGP from MouseDO; ISO from ClinVar
- Bst2: disease progression, ISO PMID:26832883
- Ddr2: ISO from ClinVar | ameliorates, ISO PMID:26934957 | disease progression, ISO PMID:26934957 | exacerbates, ISO PMID:27010547 | severity, ISO PMID:27010547
- Ctr9: ISO from ClinVar PMID:28492532
- Bard1: ISO from ClinVar PMID:20077502
- Nsun2: ISO from ClinVar PMID:25741868
- Tert: ISO from ClinVar; ISO PMID:16696344
- Usp18: ISO from ClinVar PMID:25741868
- Pdgfra: ISO from ClinVar PMID:25741868
- Efhc1: ISO from ClinVar PMID:25741868
- Aspm (abnormal spindle microtubule assembly): ISO from ClinVar PMID:20301772; ISO from ClinVar PMID:25741868; ISO PMID:26178168
- Trpc1: severity, ISO PMID:28035468
- Ercc2: ameliorates, ISO PMID:30417012 | disease progression, ISO PMID:26499900 | exacerbates, ISO PMID:27340861
- Terf1: ISO PMID:20127252
- Tbxas1: ISO from ClinVar PMID:28492532
- Irf6: ISO from ClinVar PMID:19449419
- Ankrd1: ISO from ClinVar PMID:25741868
- Dnajb11: ISO from ClinVar PMID:25741868
- Slc37a4: ISO from ClinVar PMID:22899091
- Ndufv3: ISO from ClinVar PMID:24033266
- Notch1: ISO from ClinVar PMID:15472075
- Tlr2: ISO PMID:22468087
- Map3k1: ISO from ClinVar | exacerbates, ISO PMID:31686841 | susceptibility, ISO PMID:23042672
- Dync2h1: ISO from ClinVar PMID:28492532
- Nt5c3: ISO from ClinVar PMID:25741868
- Mrps22: ISO from ClinVar PMID:28492532
- Mir494: severity, ISO PMID:33247701
- Ubr4 (ubiquitin protein ligase E3 component n-recognin 4): ISO from ClinVar PMID:25741868
- Tmem260: ISO from ClinVar | susceptibility, ISO PMID:27602096
- Impg1: ISO from ClinVar PMID:28492532
- Casp9: treatment, ISO PMID:29408335; ISO PMID:32106377
- Prkag2: ISO from ClinVar PMID:11748095
- Lrp1b: ISO from ClinVar; ISO PMID:20095042
- Hdac2: ISO from ClinVar; ISO PMID:23175521 | disease progression, ISO PMID:15865607
- Fat3: ISO from ClinVar PMID:25741868
- Acad9 (acyl-Coenzyme A dehydrogenase family, member 9): ISO from ClinVar PMID:25741868
- Lztr1: ISO from ClinVar PMID:24362817 | disease progression, ISO PMID:29069277
- Cd33: ISO from ClinVar PMID:25741868
- Ncor1: ISO from ClinVar PMID:25741868
- Rad50: ISO from ClinVar PMID:28492532
- Knl1: ISO from ClinVar PMID:25741868
- Xrcc1: ameliorates, ISO PMID:23604281 | disease progression, ISO PMID:21378360 | susceptibility, ISO PMID:23983608; ISO PMID:27221877; ISO PMID:27706710 | treatment, ISO PMID:17593927; ISO PMID:20331623; ISO PMID:26770441
- Fermt3: ISO from ClinVar PMID:25741868
- Rnaseh1: ISO from ClinVar PMID:25741868
- Apc: ISO from OMIM; ISO from ClinVar PMID:10083733
- Xpo1: ISO from ClinVar | ameliorates, ISO PMID:31569391 | exacerbates, ISO PMID:27714846
- Il6: ISO PMID:27049718; ISO PMID:28442395; ISO PMID:30610790; 1 more
- Brca2: ISO from ClinVar PMID:11149425
- Wdr62: ISO from ClinVar PMID:25741868
- Kif22: ISO from ClinVar PMID:28492532
- Map3k8: ameliorates, ISO PMID:23828905
- Tfg: ISO from ClinVar PMID:25741868
- Mmp9: ISO from ClinVar PMID:28492532 | ameliorates, ISO PMID:26432329
- Polr3a: ISO from ClinVar PMID:25741868
- F12: ISO from ClinVar PMID:17576681
- Nuf2: ISO from ClinVar; ISO PMID:19081476; ISO PMID:19878654
- Fbn1: ISO from ClinVar PMID:17576681
- Itsn2: ISO from ClinVar PMID:28492532
- Cyp2e1: ISO from ClinVar | disease progression, ISO PMID:22957075
- Pomt1 (protein-O-mannosyltransferase 1): ISO from ClinVar PMID:18414213
- Arid1b: ISO from ClinVar; ISO from ClinVar PMID:25741868 | disease progression, ISO PMID:26637902
- Ctnna1: ISO from ClinVar PMID:28492532
- Gtpbp3: ISO from ClinVar PMID:25741868
- Xirp1: ISO from ClinVar PMID:25741868
- Il1rn: ISO from OMIM
- Myd88: ameliorates, IMP PMID:23728346 | onset, IMP PMID:24166959
- Cd8a: ISO PMID:29915957 | ameliorates, ISO PMID:30106451
- Nipbl: ISO from ClinVar PMID:18414213
- Tgfb1: ISO from ClinVar PMID:25741868
- Barhl2: treatment, ISO PMID:27441821
- Csmd1: ISO from ClinVar PMID:28492532
- Aldh18a1: ISO from ClinVar PMID:25741868
- Idh2: ISO PMID:27466503 | disease progression, ISO PMID:25098926
- Adamts9: ISO from ClinVar PMID:25741868
- Fubp1: ISO from ClinVar | disease progression, ISO PMID:24192769 | treatment, ISO PMID:28667493
- P3h1: ISO from ClinVar PMID:25741868
- Gpx1 (glutathione peroxidase 1): exacerbates, ISO PMID:22843889 | susceptibility, ISO PMID:19035188
- Foxa1 (forkhead box A1): ISO PMID:29129808 | ameliorates, ISO PMID:29129808; ISO PMID:31046116
- Tlr7: ISO from ClinVar PMID:25741868
- Ush1c: ISO from ClinVar PMID:27460420
- Lrsam1: ISO from ClinVar PMID:25741868
- Ncoa2 (nuclear receptor coactivator 2): ISO PMID:32489143
- Tnxb: ISO from ClinVar PMID:25741868
- Epcam (epithelial cell adhesion molecule): ISO from ClinVar PMID:36988593
- Lrp5: ISO from ClinVar PMID:15024691
- Pik3ca: ISO from OMIM; ISO from ClinVar PMID:15016963 | disease progression, ISO PMID:26980034; ISO PMID:30747208; ISO PMID:30952761
- Pex14: ISO from ClinVar PMID:28492532
- Dock8: ISO from ClinVar PMID:24033266
- Mir148b (microRNA 148b): disease progression, ISO PMID:29587866
- Naa50: ISO from ClinVar PMID:25741868
- F5: ISO from ClinVar PMID:28492532
- Tff1: IAGP from MouseDO
- Kdr: ISO from ClinVar | disease progression, ISO PMID:30380970
- Phgdh: ISO from ClinVar PMID:25741868
- Stim1: ISO from ClinVar | disease progression, ISO PMID:27035326
- Acvrl1: ISO from ClinVar PMID:25741868
- Col6a3: ISO from ClinVar PMID:25741868 | severity, ISO PMID:33470887; ISO PMID:37483811
- Tgfbr1: ISO from ClinVar PMID:28492532
- Rb1: ISO from ClinVar PMID:25741868
- Trappc12: ISO from ClinVar PMID:17576681
- Brca1: ISO from ClinVar PMID:10227398; ISO from ClinVar PMID:10326698; ISO from ClinVar PMID:20104584; 3 more | susceptibility, ISO PMID:25266802 | treatment, ISO PMID:23633032
- Ces1d (carboxylesterase 1D): severity, ISO PMID:28035468
- Scn1a: ISO from ClinVar PMID:25741868
- Kank1: ISO from ClinVar; ISO from ClinVar PMID:28492532
- Slc39a13: ISO from ClinVar PMID:28492532
- Tmem165: ISO from ClinVar PMID:28492532
- Ca8 (carbonic anhydrase 8): ISO from ClinVar PMID:25741868
- Egfr: treatment, IMP PMID:28473630
- Phkb: ISO from ClinVar PMID:25741868
- Syt2: ISO from ClinVar PMID:25741868
- Il10: ISO PMID:28002581; ISO PMID:30610790
- Cd274: disease progression, ISO PMID:32089413; ISO PMID:32380498
- Abca4: ISO from ClinVar PMID:25741868
- Chek2: ISO from ClinVar PMID:10617473
- Raf1: ISO from ClinVar PMID:17576681
- Lrrn1: severity, ISO PMID:28035468
- Gstm1: ISO PMID:11957090; ISO PMID:15112335; ISO PMID:16270381; 2 more | susceptibility, ISO PMID:1427788
- Smchd1: ISO from ClinVar PMID:25741868
- Arid2: ISO from ClinVar | onset, ISO PMID:26637902
- Slc34a1: ISO from ClinVar PMID:25741868
- Mtr: ISO from ClinVar PMID:25741868
- Snx14: ISO from ClinVar PMID:25741868
- Serpinh1: ISO from ClinVar PMID:25741868
- Dicer1: ISO from ClinVar | disease progression, ISO PMID:18167183
- Fanci: ISO from ClinVar PMID:17452773
- Gnas: ISO from ClinVar PMID:11784876
- Vhl: ISO from ClinVar PMID:17024664
- Brat1: ISO from ClinVar PMID:25741868
- Dvl1: ISO from ClinVar PMID:28492532
- Nup205: ISO from ClinVar PMID:25741868
- Dnajc13: ISO from ClinVar PMID:25393719
- Dmxl2: ISO from ClinVar PMID:25741868
- Zfyve27: ISO from ClinVar PMID:16826525
- Rps29: ISO from ClinVar PMID:25741868
- Ndc80: ISO PMID:19878654
- Thada (thyroid adenoma associated): ISO from ClinVar PMID:25741868
- Tfcp2: ISO from ClinVar PMID:28492532
- Ccdc82: ISO from ClinVar PMID:25741868
- Hlf: severity, ISO PMID:28035468
- Phkg2: ISO from ClinVar PMID:28492532
- Dock6: ISO from ClinVar | disease progression, ISO PMID:32753649 | severity, ISO PMID:29587866
- Sgce: severity, ISO PMID:28035468
- Cbx7: disease progression, ISO PMID:20723236
- Trappc9: ISO from ClinVar PMID:25741868
- Htra2: ISO PMID:12887511
- Col4a1: ISO from ClinVar PMID:25741868
- Dkc1: ISO from ClinVar PMID:28492532
- Mir222: ISO PMID:27994199; ISO PMID:30880765
- Ace: ISO from ClinVar PMID:25741868 | susceptibility, ISO PMID:17035401
- Zfp91: ameliorates, ISO PMID:31046116
- Eogt: ISO from ClinVar PMID:25741868
- Gpx3: ISO PMID:20043075 | disease progression, ISO PMID:22843889 | onset, ISO PMID:30924352 | susceptibility, ISO PMID:20576521 | treatment, ISO PMID:30114685
- Efnb2: ISO PMID:12136247
- Ezh2: ISO from ClinVar | disease progression, ISO PMID:16734726 | susceptibility, ISO PMID:22228224 | treatment, ISO PMID:25595591
- Smo: disease progression, ISO PMID:16339184 | treatment, IMP PMID:28350784; ISO PMID:28350784
- Cfl2: ISO from ClinVar PMID:28492532
- Strada: ISO from ClinVar PMID:28492532
- Bcor: ISO from ClinVar | disease progression, ISO PMID:33145269
- Eif2b3 (eukaryotic translation initiation factor 2B, subunit 3): ISO from ClinVar PMID:25741868
- Triobp: ISO from ClinVar PMID:25741868
- Xpc (xeroderma pigmentosum, complementation group C): ISO from ClinVar PMID:25741868
- Lig1: ISO from ClinVar PMID:24033266
- Capn1: ISO from ClinVar PMID:16199547
- Nbea: ISO from ClinVar PMID:25741868 | severity, ISO PMID:28035468
- Ercc4: exacerbates, ISO PMID:30417012
- Mfn2: ISO from ClinVar PMID:16043786
- Cntn6: ISO from ClinVar PMID:25741868
- Cpa1: ISO from ClinVar PMID:25741868
- Sting1: ISO from ClinVar PMID:25741868
- Limk1: ISO from ClinVar PMID:25741868
- Ltbp4: ISO from ClinVar PMID:28492532
- Rgn: severity, ISO PMID:28035468
- Trpv4: ISO from ClinVar PMID:25741868
- Adamts10: ISO from ClinVar PMID:25741868
- Gpd1: ISO from ClinVar PMID:28492532
- Cep120: ISO from ClinVar PMID:28492532
- Ctdp1: ISO from ClinVar PMID:25741868
- Pcdh15: ISO from ClinVar PMID:24033266
- Cfh (complement component factor h): ISO from ClinVar; ISO from ClinVar PMID:25741868
- Kif18a: ISO from ClinVar | disease progression, ISO PMID:27215532
- Polr3b: ISO from ClinVar; ISO from ClinVar PMID:25741868
- Spg11: ISO from ClinVar PMID:19466474
- Eln: ISO from ClinVar PMID:28492532
- Atp8b1: ISO from ClinVar PMID:23033845
- Htra1 (HtrA serine peptidase 1): ISO PMID:25761858 | treatment, ISO PMID:21447133
- Smc1a: ISO from ClinVar PMID:28492532
- Runx1: disease progression, ISO PMID:15386419
- Trps1: ISO from ClinVar PMID:28492532
- Ehhadh: ISO from ClinVar PMID:25741868
- Chrna4 (cholinergic receptor, nicotinic, alpha polypeptide 4): ISO from ClinVar PMID:28492532
- Tbx6: ISO from ClinVar PMID:28492532
- Brip1: ISO from ClinVar PMID:16116421; ISO from ClinVar PMID:16116423; ISO from ClinVar PMID:36988593
- Daxx (Fas death domain-associated protein): disease progression, ISO PMID:32203224 | exacerbates, ISO PMID:28812328 | severity, ISO PMID:32641734
- Frem1: ISO from ClinVar PMID:25736269
- Vps13b: ISO from ClinVar PMID:19006247
- Mir196a-1: exacerbates, ISO PMID:25374225
- Ntrk3: ISO from ClinVar | ameliorates, ISO PMID:30452981
- Mir206: ameliorates, ISO PMID:23348698 | disease progression, ISO PMID:25960238
- Ccnd2: ISO from ClinVar; ISO PMID:11552926 | disease progression, ISO PMID:25960238 | severity, ISO PMID:10666388
- Slc22a5: ISO from ClinVar PMID:18673259
- Pot1a: ISO from ClinVar | disease progression, ISO PMID:18425352
- Tenm3: ISO from ClinVar PMID:28492532
- Vps13a: ISO from ClinVar PMID:25741868
- Slc6a9 (solute carrier family 6 (neurotransmitter transporter, glycine), member 9): ISO from ClinVar PMID:28492532
- Th: ISO from ClinVar PMID:25741868
- Rbck1: ISO from ClinVar PMID:28492532
- Cnot1: ISO from ClinVar PMID:25741868
- Pdhb: ISO from ClinVar PMID:17576681
- Mir223: ISO PMID:29317648
- Mutyh: ISO from OMIM; ISO from ClinVar PMID:11818965
- Map4k4: ISO from ClinVar; ISO PMID:26549737
- Ush2a: ISO from ClinVar PMID:24033266
- Map2k7: ISO from ClinVar; ISO PMID:32601196
- Cntnap1 (contactin associated protein-like 1): ISO from ClinVar PMID:25741868
- Mir335: severity, ISO PMID:21822301
- Ptpro: ISO from ClinVar PMID:25741868
- Shroom3: ISO from ClinVar PMID:25741868
- Dgat1: ISO from ClinVar PMID:25741868
- Sos2 (SOS Ras/Rho guanine nucleotide exchange factor 2): ISO from ClinVar PMID:25741868
- Arid1a: ISO from ClinVar; ISO PMID:28031120; ISO PMID:29317648 | disease progression, ISO PMID:30747208; ISO PMID:32387347 | exacerbates, ISO PMID:29689245 | susceptibility, ISO PMID:32377988 | treatment, ISO PMID:27323812
- Gpc3 (glypican 3): ISO from ClinVar PMID:25741868
- Ercc1: ISO from ClinVar | ameliorates, ISO PMID:27340861; ISO PMID:30417012 | disease progression, ISO PMID:26499900 | severity, ISO PMID:24318989; ISO PMID:27173253 | treatment, ISO PMID:23338051
- Afg2a: ISO from ClinVar PMID:25741868
- Atm: ISO from ClinVar PMID:10425038; ISO PMID:17928013 | severity, ISO PMID:17928013; ISO PMID:23649938
- Rev3l: ISO from ClinVar PMID:28492532
- Ryr2: ISO from ClinVar PMID:24033266
- Tsc2: ISO from ClinVar PMID:25741868
- Sbf1: ISO from ClinVar PMID:25741868
- Uros: ISO from ClinVar PMID:25741868
- Nexn: ISO from ClinVar PMID:17576681
- Trip12: ISO from ClinVar PMID:25741868
- Bcl2: treatment, ISO PMID:29408335
- Wnk4 (WNK lysine deficient protein kinase 4): ISO from ClinVar PMID:16199547
- Abl1: ISO PMID:31396300
- Dysf: ISO from ClinVar PMID:18853459
- Ptpn13: ISO from ClinVar PMID:25741868
- Pde10a: ISO from ClinVar PMID:25741868
- Rnaseh2c: ISO from ClinVar PMID:25500883
- Il5: susceptibility, ISO PMID:18687755
- Pigt: ISO from ClinVar PMID:25741868
- Sec24d: ISO from ClinVar PMID:25741868
- Cpt1a: ISO from ClinVar PMID:28492532
- Itpr1: ISO from ClinVar PMID:25741868
- Smad4: ISO from ClinVar PMID:36988593
- Eif2ak4: ISO from ClinVar PMID:28492532
- Tlr4 (toll-like receptor 4): ISO PMID:22468087
- Mir155 (microRNA 155): ISO PMID:29250766; ISO PMID:30008945 | disease progression, ISO PMID:31103022
- Agrn: ISO from ClinVar PMID:25741868
- Ubr5: ISO from ClinVar | exacerbates, ISO PMID:32934672
- Xdh: ISO from ClinVar PMID:25741868
- Flad1: ISO from ClinVar PMID:28492532
- Nsd1: ISO from ClinVar PMID:21738022
- Runx3: ISO from ClinVar | disease progression, ISO PMID:15386419
- Rogdi: ISO from ClinVar PMID:17576681
- Ptch1: ISO PMID:19673023 | disease progression, ISO PMID:22456124; ISO PMID:23371028 | severity, ISO PMID:23440386
- Bambi (BMP and activin membrane-bound inhibitor): disease progression, ISO PMID:24752577
- Ptprc: ISO from ClinVar PMID:25741868
- Nus1 (NUS1 dehydrodolichyl diphosphate synthase subunit): ISO from ClinVar PMID:28492532
- Slc2a9: ISO from ClinVar PMID:25741868
- Lars1: ISO from ClinVar PMID:16199547
- Cdkn2a: ISO from ClinVar PMID:12454511
- Pik3cd: ISO from ClinVar PMID:25741868
- Itga4 (integrin alpha 4): ISO from ClinVar PMID:25741868
- Ppp2r3a: ISO from ClinVar PMID:25741868
- Rttn: ISO from ClinVar PMID:28492532
- Sp110: ISO from ClinVar PMID:25741868
- Ak2: ISO from ClinVar PMID:28492532
- Manba (mannosidase, beta A, lysosomal): ISO from ClinVar PMID:12468273
- Dync2i2: ISO from ClinVar PMID:28492532
- Ercc5: ameliorates, ISO PMID:27340861
- Ndrg1: ISO from ClinVar PMID:25741868
- Tpp1: ISO from ClinVar PMID:28492532
- Cep152: ISO from ClinVar PMID:18414213
- Mki67: ISO from ClinVar | treatment, ISO PMID:29408335
- Ephb1: ISO from ClinVar; ISO PMID:12136247
- Lrba: ISO from ClinVar PMID:25741868
- Cfap418: ISO from ClinVar PMID:28492532
- Mir125a (microRNA 125a): severity, ISO PMID:22322911
- Mycbp2: ISO from ClinVar PMID:25741868
- Aco2: ISO from ClinVar PMID:25741868
- Adm: treatment, ISO PMID:16052530
- Arg1: ISO from ClinVar PMID:28492532
- Aars2 (alanyl-tRNA synthetase 2, mitochondrial): ISO from ClinVar PMID:25741868
- Sptbn2: ISO from ClinVar PMID:25741868
- Fbxo11: ISO from ClinVar; ISO PMID:31829474 | exacerbates, ISO PMID:29278851
- Kdm6a: ISO from ClinVar | exacerbates, ISO PMID:32867456
- Nop10: ISO from ClinVar PMID:25741868
- Bbs2: ISO from ClinVar PMID:25741868
- Itch: ISO from ClinVar PMID:25741868
- Sos1: ISO from ClinVar PMID:10675333
- Slc7a5: ISO from ClinVar; ISO PMID:29367342 | severity, ISO PMID:23809372
- Rac1: ISO from ClinVar | exacerbates, ISO PMID:23298303
- Gucy2c (guanylate cyclase 2c): ISO from ClinVar PMID:25741868
- Snrpe: ISO from ClinVar PMID:25741868
- Ankrd11: ISO from ClinVar PMID:25741868
- Lama2: ISO from ClinVar PMID:12552556
- Adar: exacerbates, ISO PMID:30563560
- Parp1: ISO from ClinVar | treatment, ISO PMID:29408335; ISO PMID:32106377
- Ptprt: ISO from ClinVar PMID:25741868
- Il7r: susceptibility, ISO PMID:18687755
- Tyr: ISO from ClinVar PMID:25577957
- Tbx3: disease progression, ISO PMID:27553355
- Kdm4b: ISO from ClinVar; ISO PMID:22133676 | severity, ISO PMID:24077348 | treatment, ISO PMID:22133676
- Mocs1: ISO from ClinVar PMID:28492532
- C2cd3: ISO from ClinVar PMID:25741868
- Atrn: ISO from ClinVar PMID:28492532
- Nubpl: ISO from ClinVar PMID:28492532
- Tmem67: ISO from ClinVar PMID:18327255
- Aars1: ISO from ClinVar PMID:25741868
- Fgfr1: ISO from ClinVar PMID:28492532
- Gse1: ISO from ClinVar | ameliorates, ISO PMID:29367342 | disease progression, ISO PMID:29367342 | exacerbates, ISO PMID:29367342
- Sptan1: ISO from ClinVar PMID:25741868
- Bbs5: ISO from ClinVar PMID:25741868
- Dab2ip: ISO from ClinVar | severity, ISO PMID:31713929 | susceptibility, ISO PMID:23246699
- Cwf19l1: ISO from ClinVar PMID:25741868
- Cdk20 (cyclin dependent kinase 20): ISO from ClinVar PMID:25741868
- Sod2: ISO from ClinVar; ISO PMID:12469139
- Lias: ISO from ClinVar PMID:25741868
- Tubgcp6: ISO from ClinVar PMID:28492532
- Ero1b: ISO from ClinVar PMID:25741868
- Hfe: ISO from ClinVar PMID:11875012
- Efnb1: disease progression, ISO PMID:12136247
- Taldo1: ISO from ClinVar PMID:25741868
- Cdk12: ISO from ClinVar | exacerbates, ISO PMID:32534699
- Dsp (desmoplakin): ISO from ClinVar PMID:20716751
- Acot9: ISO from ClinVar PMID:25741868
- Wdr45: ISO from ClinVar PMID:25741868
- Hps1: ISO from ClinVar PMID:25741868
